Organism: Homo sapiens
Source: Harmonizome dataset GO Biological Process Annotations 2025
Set type: biological process
Association: gene-biological process associations from curated gene annotations
Measurement: association by literature curation

Genes (30):
ADGRB3 CAPRIN1 CAPRIN2 CDKL3 CDKL5 CHRNA3 CHRNB2 CUL7 CUX1 CUX2 DPYSL5 FBXW8 GORASP1 GSK3B HECW1 HECW2 KNDC1 LZTS1 NEDD4 NEDD4L NSMF OBSL1 RAP2A RAPGEF2 SARM1
SDC2 SEMA4D SS18L1 TNIK YWHAH

Gene list: regulation of dendrite morphogenesis
Any process that modulates the frequency, rate or extent of dendrite morphogenesis. (Gene Ontology, GO_0048814)
Link: http://amigo.geneontology.org/amigo/term/GO:0048814
